# brain development

Organism: Canis lupus familiaris
Source: Gene Ontology annotations
Aspect: biological process
Evidence codes: IBA biological aspect of ancestor; IEA electronic annotation; ISS sequence or structural similarity

The process whose specific outcome is the progression of the brain over time, from its formation to the mature structure. Brain development begins with patterning events in the neural tube and ends with the mature structure that is the center of thought and emotion. The brain is responsible for the coordination and control of bodily activities and the interpretation of information from the senses (sight, hearing, smell, etc.).

Genes annotated directly (5):
- GIT1 (GIT ArfGAP 1): involved in, IEA; IBA
- LOC100855552 (creatine kinase B-type): involved in, ISS
- CLN5 (CLN5 intracellular trafficking protein): involved in, ISS; IEA
- GIT2 (GIT ArfGAP 2): involved in, IEA; IBA
- BGLAP (bone gamma-carboxyglutamate protein): involved in, ISS

Genes annotated directly: involved in, IBA (7):
- DISC1 (DISC1 scaffold protein)
- MEIS1 (Meis homeobox 1)
- MEIS2 (Meis homeobox 2)
- PAX4 (paired box 4)
- PBX1 (PBX homeobox 1)
- PBX2 (PBX homeobox 2)
- PBX3 (PBX homeobox 3)

Genes annotated directly: involved in, IEA (70):
- A0A8I3MU88
- ABCB6 (ATP binding cassette subfamily B member 6)
- ADGRG1 (adhesion G protein-coupled receptor G1)
- ANAPC7 (anaphase promoting complex subunit 7)
- APOD (apolipoprotein D)
- BAG6 (BAG cochaperone 6)
- BPTF (bromodomain PHD finger transcription factor)
- BRINP1 (BMP/retinoic acid inducible neural specific 1)
- CCDC141 (coiled-coil domain containing 141)
- CDK5RAP2 (CDK5 regulatory subunit associated protein 2)
- CIC (capicua transcriptional repressor)
- CITED1 (Cbp/p300 interacting transactivator with Glu/Asp rich carboxy-terminal domain 1)
- CNTN1 (contactin 1)
- CNTN2 (contactin 2)
- CNTN4 (contactin 4)
- CNTN6 (contactin 6)
- COL4A1 (collagen type IV alpha 1 chain)
- CX3CR1 (C-X3-C motif chemokine receptor 1)
- CXCR4 (C-X-C motif chemokine receptor 4)
- DHX37 (DEAH-box helicase 37)
- DIAPH1 (diaphanous related formin 1)
- DMBX1 (diencephalon/mesencephalon homeobox 1)
- DNAJC30 (DnaJ heat shock protein family (Hsp40) member C30)
- DSCAM (DS cell adhesion molecule)
- DSCAML1 (DS cell adhesion molecule like 1)
- ECE2 (endothelin converting enzyme 2)
- EML1 (EMAP like 1)
- EOMES (eomesodermin)
- EPHA7 (EPH receptor A7)
- FOXG1 (forkhead box G1)
- FOXJ1 (forkhead box J1)
- GPR158 (G protein-coupled receptor 158)
- GRHL2 (grainyhead like transcription factor 2)
- HES5 (hes family bHLH transcription factor 5)
- HSD17B7 (hydroxysteroid 17-beta dehydrogenase 7)
- HSPG2 (heparan sulfate proteoglycan 2)
- KCNA1 (potassium voltage-gated channel subfamily A member 1)
- LAMA1 (laminin subunit alpha 1)
- MACO1 (macoilin 1)
- MACROD2 (mono-ADP ribosylhydrolase 2)
- MACROH2A2 (macroH2A.2 histone)
- MATCAP1 (microtubule associated tyrosine carboxypeptidase 1)
- MFSD2A (MFSD2 lysolipid transporter A, lysophospholipid)
- MINK1 (misshapen like kinase 1)
- NFASC (neurofascin)
- NFIB (nuclear factor I B)
- NNAT (neuronatin)
- NOTO (notochord homeobox)
- PALS1 (protein associated with LIN7 1, MAGUK p55 family member)
- PCDH18 (protocadherin 18)
- POU3F1 (POU class 3 homeobox 1)
- POU3F2 (POU class 3 homeobox 2)
- POU3F3 (POU class 3 homeobox 3)
- POU3F4 (POU class 3 homeobox 4)
- PPT1 (palmitoyl-protein thioesterase 1)
- PROX1 (prospero homeobox 1)
- QARS1 (glutaminyl-tRNA synthetase 1)
- SDK2 (sidekick cell adhesion molecule 2)
- SETD1A (SET domain containing 1A, histone lysine methyltransferase)
- SLC1A1 (solute carrier family 1 member 1)
- SLC6A17 (solute carrier family 6 member 17)
- SMG9 (SMG9 nonsense mediated mRNA decay factor)
- TBR1 (T-box brain transcription factor 1)
- TGFBR2 (transforming growth factor beta receptor 2)
- TUBGCP2 (tubulin gamma complex component 2)
- UFC1 (ubiquitin-fold modifier conjugating enzyme 1)
- UTP3 (UTP3 small subunit processome component)
- VAX2 (ventral anterior homeobox 2)
- ZIC1 (Zic family zinc finger 1)
- ZNF335 (zinc finger protein 335)

Genes annotated directly: involved in, IBA; IEA (30):
AMIGO1, AMIGO2, AMIGO3, ATXN1, ATXN1L, CDK5R1, CHD8, CNTN3, CNTN5, EMX1, EMX2, JHY, LMTK1, MAST1, NIPBL, RTN1, RTN2, RTN3, RTN4, SCT, SIX3, SOX11, SOX12, SOX14, SOX15,
SOX21, SOX3, SOX4, TMX2, VAX1

Further genes annotated to more specific terms (116):
AKIRIN2, AKNA, AQP1, ARL13B, ASCL1, ATF2, ATF5, BLOC1S2, BMP7, BTBD3, C12orf57, C21orf91, CBLN1, CCDC85C, CEND1, CENPF, CEP120, CHD5, CLP1, CNTNAP2, CSF1R, CTNNA2, CTNNB1, DAB2IP, DCT,
DIXDC1, DRAXIN, EN1, EPHB2, EPHB3, ERBB4, FAIM2, FEZF2, FOXB1, FOXP2, FZD4, GRID2, GSK3B, GSX2, HAP1, HESX1, HOOK3, HSPA5, INHBA, KIF14, KIF26A, LHX1, LHX6, LHX8, LMX1A,
LRP6, LRRK2, MCPH1, METTL14, NARS1, NAV2, NDEL1, NDNF, NEUROD2, NEUROG1, NEUROG2, NKX2-6, NOG, NRP2, NUMBL, OGDH, OPHN1, OTX1, PCM1, PHACTR1, PLXNA1, PLXNA3, PLXNA4, PROP1, PTCHD1,
PTF1A, RAPGEF2, RTN4RL1, RTN4RL2, SALL1, SALL3, SEMA3A, SEMA3E, SEMA4C, SEMA6B, SEZ6, SEZ6L, SEZ6L2, SHANK3, SIN3A, SLC6A4, SLIT2, SMC2, SMO, SRGAP2, SUN1, SUN2, SZT2, TACC1, TACC2,
TACC3, TOX, TRAPPC9, TRNP1, TTBK2, UQCRQ, VPS51, WDR62, WHRN, WNT1, WNT2, WNT2B, WNT3A, WNT5A, ZMIZ1, ZNF365

Identifier: GO:0007420
Parent terms: is a animal organ development; part of central nervous system development; part of head development
Child terms with annotated genes: ventricular system development (5); trigeminal sensory nucleus development (1); forebrain development (95); midbrain development (10); hindbrain development (34); brain morphogenesis (5)
